microRNA set: ACAGCUC
Species: Rattus norvegicus
Database: miEAA, miRBase Seed family mature

microRNAs (1):
- rno-miR-674-3p
